# D-allose catabolic process

Organism: Escherichia coli K-12
Source: Gene Ontology annotations
Aspect: biological process
Evidence codes: IBA biological aspect of ancestor; IDA direct assay; IEA electronic annotation; IMP mutant phenotype

The chemical reactions and pathways resulting in the breakdown of D-allose, the D-enantiomer of allo-hexose, an aldohexose similar to glucose.

Genes annotated directly (3):
- alsK (D-allose kinase): acts upstream of or within, IDA PMID:16086580 | involved in, IEA
- alsE (D-allulose-6-phosphate 3-epimerase): acts upstream of or within, IMP PMID:10559180 | involved in, IEA
- rpiB (allose-6-phosphate isomerase/ribose-5-phosphate isomerase B): acts upstream of or within, IMP PMID:10559180 | involved in, IBA

Identifier: GO:0019316
Synonyms: D-allose breakdown; D-allose catabolism; D-allose degradation
Parent terms: is a hexose catabolic process
